Organism: Danio rerio
Source: ZFIN single-gene phenotypes, by affected structure or process
Aspect: zebrafish anatomy

Genes whose perturbation gives this phenotype (1):
- dlx3b (distal-less homeobox 3b): (superficial region foveate) dlx3b<zf3269/zf3269> ZDB-PUB-200304-17

Phenotype: tooth 2V
Ceratobranchial 5 tooth which is posterior to tooth 1V and anterior to tooth 3V in the ventral tooth row.
Identifier: ZFA:0001144
Parent terms: is a ceratobranchial 5 primary tooth; part of ventral tooth row
